Transcription factor: FOXD4L4 (forkhead box D4 like 4)
Species: Homo sapiens
Database: ChEA3 tissue library, colon
Content: genes co-expressed with the factor in samples of this tissue

Co-expressed genes (300):
NKX2-8, LHX2, FOXD4L3, MAGEA3, KIF18B, PLAC8L1, MAGEA2, LRIT3, FOXD4L6, RP5-882O7.1, KHSRPP1, SHISA8, FOXD4, IRX4, AOC2, RP11-460N20.7, DNAAF3, PLK1, CTU2, GSTM3P1, TP73, NPW, GUCA1B, RAC3, NALF2,
OTX1, HS3ST1, CPNE7, RECQL4, RASGEF1A, RP11-11A9.1, CSAG3, RBMXL2, DIRAS1, GPAT2, RP1-85D24.1, LRFN1, BOP1, KCNH3, CDT1, GTPBP3, RPRML, UBE2O, LMX1B, GTSF1, HOXC9, FOXD4L1, LARGE2, ELFN2, MSLNL,
PPRC1, CCNF, KPNA2, TONSL, PKMYT1, KRTAP2-4, HS6ST2, RRP9, SPINDOC, RTN4RL2, EMC8, GABRD, CCDC137, VARS1, NKX6-1, TEDC2, AMH, SLC16A8, SLC10A4, FBXL16, KLHL17, MCIDAS, LAPTM4B, PRMT5, AC026954.6,
PYCR1, TK1, PITX3, ADM5, SNAPC4, NME1, KHDC1L, RP11-121C6.4, B4GALNT1, SGTA, ESPL1, PTH2, ZNF142, CCDC86, UBE2S, HIGD1AP4, MAGEB2, ZIC2, ARL14EPL, HAS3, ISYNA1, CILP2, ACTR5, RNPS1, CBX2,
PDCD11, CDC20, WNT3A, GRIN2D, TXNRD3, ANKRD19P, INCENP, CDCA5, POMGNT2, KCNQ2, ARHGEF19, CHD5, CST6, FANCA, UCN, EXOSC4, PRAME, DHX30, FBXO41, TECTA, TLX3, TAF9P3, NMU, GCSH, SLC22A31,
PUF60, KREMEN2, ARHGAP39, CGB7, NUP85, DCAF1, GAL, RP11-831F12.3, TROAP, TMEM201, TRPM2, ALYREF, TNNT1, NOC2L, POLRMT, POP1, CSAG2, NTSR1, SMN1, PNPLA5, NEIL2, PPAN-P2RY11, NELFA, RTN4RL1, GNB3,
WNT10B, FAAHP1, PRRT4, ICAM5, PABIR2, PKN3, GEMIN4, TRIM28, RP11-281P11.1, NUP188, LRRC59, DMKN, PES1, TRMT1, PA2G4, AKAP12, MCM5, DBNDD1, RUMY4, RP3-461F17.1, MYBBP1A, TMEM151A, PAK6, HSP90AB1, FAM24A,
SYTL3, BIRC5, KLC2, ANKRD13B, SLC35F3, THOP1, SLC4A11, PAX2, TNNI3, ERI1, GCN1, CTB-60B18.23, GPS1, POLR1G, TWNK, HROB, NACC1, GTSE1, CCT3, HGS, PAICS, TICRR, M1AP, USP39, HBE1,
PLEKHN1, DHX37, RAD54L, NUP93, KHSRP, ONECUT3, EME1, GINS2, POLR3G, NUTF2, ATAD3A, CDCA8, E2F3, RCC1, SRRM1, SMPD4, ABHD10, LMNB2, BYSL, KCNK13, STIP1, CHAF1A, USP10, NOB1, XRCC6,
MPP3, UBL4B, MT1XP1, RP11-9E13.4, KIFC1, KRTAP2-2, SNRPCP1, CSF2RBP1, CDCA4, SLC25A22, CPLX1, MEN1, MCMBP, CHERP, SF3A2, NOP2, CDK2, YBX1P5, PWP2, RP11-114H23.3, BCL2L12, EXOSC9, TCOF1, ADGRL1, PRR22,
GRWD1, CFAP77, LMTK3, RTBDN, XAB2, FRMD5, AURKB, NT5C3B, TUBGCP3, RP4-612B18.3, GABRQ, PAX9, RRH, MEIOSIN, C2CD4C, NPM3, DHX34, WNT16, SPDYC, KITLG, LONP1, TUBG1, MAPK12, TMEM161A, SHOX2,
SKA3, BCCIP, ADAM11, CPA4, PRR7, MCM10, TSPAN5, OR51AB1P, ACD, CHTF18, C16orf46, TMEM221, CDR2L, CTB-54O9.9, AIRIM, PDP1, HCN4, MAD2L2, CFAP46, AP001331.1, EEF1A2, TSSK5P, KRT32, FTLP12, PSMB2
